# SIX5 (SIX homeobox 5)

Organism: Homo sapiens
Source: ChEA3 tissue library, other lower GI
Content: genes co-expressed with the factor in samples of this tissue

Co-expressed genes (300):
EVA1B, P3H3, USP11, PEMT, RAB34, MAGED4B, CCDC28B, FZD2, TMEM256-PLSCR3, HCFC1R1, RAMP1, GYPC, SNHG32, MDK, F10, MZT2B, SEZ6L2, DDAH2, IFITM1, COX7A1, BRF2, LY6E, PRAF2, DNAJC4, CLEC11A,
PPP1R14A, PDLIM4, ZNF703, PALM, ASMTL, NT5DC2, STMN3, ISLR, YIF1A, IFI27L2, MRPS6, GPX7, DRAP1, EMP3, NUMBL, NUBP2, NRM, TCEA2, UBXN1, RAB24, AP2A1, SNAP47, PLOD3, DTX1, RPS8,
MYG1, SSBP4, GABARAP, CUTA, NDN, PCBP4, HAAO, SF3A2, SYNGR1, AC012314.1, AC012314.2, AC012314.3, AC012314.4, AC012314.5, AC012314.6, RP11-195F19.5, RPS15A, WBP1, CTDNEP1, ISOC2, NXN, RBP1, C12orf57, EEF1D, C19orf48P,
CDK4, PCDHGC3, CUEDC2, LINC02572, AC027612.6, KLHL22, BOK, CAVIN3, PTH1R, ECM1, BEX3, PRDX2, LAGE3, LDOC1, IGFBP2, FGD1, CCS, TRIP6, RABAC1, DCTN3, RARRES2, PTMS, RAB3IL1, ARF5, FXYD1,
ERCC1, MZT2A, GNL1, LRPAP1, GSTM5, TGFB1I1, LMF1, NAT14, RPS12, UQCC2, RPL37, TAF6, NBDY, PAGE4, A1BG, MFAP2, RTL8C, LHPP, EBF4, HIC1, CCDC85B, BAD, NME3, MANBAL, PLTP,
EFEMP2, NME2, CTSF, RTL8A, ZNF581, IFITM3, SIVA1, CPZ, KCTD17, RPL29, DGCR6L, SEC61B, HOXA10, NOB1, NENF, AKT1S1, EEFSEC, TADA3, FLYWCH2, SNX17, TMEM256, BANF1, OLFM2, UQCRH, RNF25,
NRXN2, CD99, R3HCC1, SNRPD2, TP53, CPNE1, NPC2, PLD3, CDC42EP2, FKBP11, NUDT1, FAH, SGF29, PRMT1, RNASEH2C, ELOF1, RP11-231P20.6, BBLN, APEX1, GPR137, ADRA2C, COX6C, AIP, PLAC9, LMF2,
WNT4, YIPF3, GAMT, ZNF580, RFX1, TMEM39B, CSNK2B, RPL34, TXN2, NPM3, CZIB, DAXX, LSM10, WDR83OS, G6PC3, BCL7C, RPS23, EFS, USE1, B3GAT3, COPS6, SMARCB1, DLGAP4, MAD2L2, TMEM59L,
ESS2, GET3, MXD4, ADISSP, APOBEC3C, SSR2, IFITM2, RPS15, LIMD2, TMSB4XP4, STUB1, UBL7, CHID1, RPS28, SRRM3, SELENOM, PDE4A, RPS10, TMEM119, RTN2, PYCARD, ATRAID, NHP2, TOP1MT, EIF3G,
PNKD, PRPF31, MAP1LC3A, NUTF2, HSD17B14, POLR2G, TMEM204, P3H4, PFDN5, KDELR1, TMEM9, TTLL1, P4HA2, PARK7, MLST8, LRP3, AP2S1, POLR2F, VKORC1, PRCC, SLC2A8, ATP1B2, FBLN7, APBB1, OSBPL5,
COPS9, RPL18, CRABP2, RPS21, BABAM1, KLF2P2, OAZ2, RRAS, BCKDK, SORBS3, DPM2, FIBP, GPATCH3, PKIG, CMTM3, ENHO, TSPAN4, RTN4R, SLC45A1, PHPT1, TPRA1, LSM2, ZNF428, WHR1, C11orf68,
NAXE, MPG, FAM89B, CA11, RPL30, XRCC1, NDUFB11, GPS1, SERPINF1, SELENOH, NDUFA12, SAMD11, NDUFAF2, ARL2, STOML2, MEA1, COMMD6, NDUFAF3, SARDH, PIN1, LSM7, MTX1, SNRPA, DDX49, ATP5PO
